# chaperone-mediated autophagy (GO:0061684)

Organism: Rattus norvegicus
Source: miEAA, GO Annotations indirect mature

microRNAs (2):
- rno-miR-17-5p
- rno-miR-1-3p
